combined oxidative phosphorylation deficiency 10
Saccharomyces cerevisiae S288C, Alliance of Genome Resources disease annotations

A combined oxidative phosphorylation deficiency characterized by hypertrophic cardiomyopathy and lactic acidosis that has material basis in homozygous or compound heterozygous mutation in the MTO1 gene on chromosome 6q13.

Identifier: DOID:0111480
Synonyms: COXPD10; infantile hypertrophic mitochondrial cardiomyopathy, and lactic acidosis; mitochondrial hypertrophic cardiomyopathy with lactic acidosis due to MTO1 deficiency; MTO1-RELATED CONDITION
Parent terms: is a autosomal recessive disease; is a combined oxidative phosphorylation deficiency
Evidence codes: IEA electronic annotation

Associated genes (1):
- MTO1 (tRNA modification protein MTO1): implicated via orthology, IEA based on MTO1 (Hsa)
